Gene list: HP_DEVIATED_NASAL_SEPTUM
Species: Homo sapiens
Database: MSigDB 2026.2.Hs, Human Phenotype Ontology
Description: Deviated nasal septum. Positioning of the nasal septum to the right or left in contrast to the normal midline position of the nasal septum. [https://orcid.org/0000-0002-0736-9199]
Exact source: HP:0004411

Members (11):
- CREBBP (CREB binding lysine acetyltransferase)
- EP300 (EP300 lysine acetyltransferase)
- EXOSC5 (exosome component 5)
- FGFR2 (fibroblast growth factor receptor 2)
- FLNA (filamin A)
- GON4L (gon-4 like)
- NF1 (neurofibromin 1)
- NONO (non-POU domain containing octamer binding)
- PAH (phenylalanine hydroxylase)
- PIK3CA (phosphatidylinositol-4,5-bisphosphate 3-kinase catalytic subunit alpha)
- SCARF2 (scavenger receptor class F member 2)
